Transcription factor: ETV5 (ETS variant transcription factor 5)
Species: Homo sapiens
Database: ChEA3 tissue library, all tissues
Content: genes co-expressed with the factor in samples of this tissue

Co-expressed genes (300):
PTPRZ1, PON2, DIO2, C3orf70, TRIB2, SPRY4, SLC1A3, SLC35F1, SPRED1, BEND3, DBI, ETV4, DUSP6, SRGAP2B, MAPK1IP1L, RPS5P2, ANXA5, LRP6, COLGALT1, PHLDA1, ENAH, TYR, SEPTIN11, CNN3, CALU,
SPIRE1, PGM3, CDK2AP1, SEPTIN2, SEPTIN10, EPS8, ELOVL6, GAS2L3, RP11-10D7.5, TULP3, ETV1, MEGF10, PTPRG, DPY19L1, GRIA4, SEZ6L, WSCD1, GLI3, SPATA6, SGPL1, TEAD1, CRK, PSAT1, CDCA7L, CDK2,
DOCK1, CSNK2A1, NLRP14, BBS10, FAM171B, KIF4A, MYH10, GNG12, S100B, CKAP5, ADGRA3, RAI14, SMS, RFTN2, PLEKHH2, PCDHGC3, PAFAH1B2, MORF4L1, SOX9, FMNL2, ZNF337, MARCKS, SHC3, CTC-830E23.1, ERRFI1,
ZEB1, PBK, NCAPG, CTNNA1, SLC24A5, LRRC3B, HNRNPA1P29, QKI, TJP1, KIRREL1, CTNNB1, CSE1L, RHOJ, AKAP12, DCBLD2, ATP1B2, MAP4K4, NHSL1, NCKAP1, SRSF6, ACSL3, GRM3, TNC, SDCBP, PMP22,
XRCC5, COLGALT2, ADAM9, LHFPL3, PTGFRN, CORO2B, PLOD1, NT5E, TTYH3, CCND2, SOX10, PDP1, PSMD2, SLF2, TPX2, PLOD3, KTN1, PRMT5, ZNF704, GAPDH, NUSAP1, ASAP2, KPNA2, LRP4, C18orf54,
BZW1, APC, TOP2A, EPB41L2, LDLRAD3, FBXL7, MELK, LAMC1, ANLN, ADGRB3, SRGAP2C, ECT2, MOXD1, WWTR1, HSPA13, CD63, PPFIBP1, CORO1C, GPR143, FMN1, ITGB8, HMGCS1, IGSF11, RP11-364B14.3, NUP35,
TUBB, A2M, SH3PXD2B, QSER1, IPO7, BIRC5, CSPG4, CCNB1, LRRC8A, YES1, PITPNA, GGH, PSMD11, BMPR1A, CLIC4, MITF, PPAT, USP22, SACS, DESI2, TWF1, DNMBP, USP31, SH3BP4, PDIA6,
SATB2, C6orf62, NOMO1, EPHA2, PTTG1IP, MTND4P25, FKBP4P1, SEPTIN7, FAM13A, RAB38, TCF4, TUBA1B, TVP23CP2, DOK5, FKBP10, EHBP1, TRIM24, SASH1, DDAH1, SLC20A1, PPP2CB, MLANA, RBMXL2, FGD1, CD276,
ASPM, KCTD3, TVP23CP1, STT3A, MPDZ, IL17RD, PTN, WDR3, GLG1, KIF15, AP002884.2, CTNNAL1, ANKRD40, DEPDC1B, SPRY2, MTAP, SPTBN1, ITGB5, SALL1, RAP2A, CKAP2L, FRMD5, SRSF3, ST6GALNAC5, CYFIP1,
BARD1, HAT1, WWC2, CKAP2, DCLRE1A, BUB1B, EFNB2, CCND1, ENC1, CCT6A, GPR161, ACAT2, PPIL1, ANXA2, WDR35, FOXG1, SLC45A2, AHCYL1, SPRY1, ARNT2, PAICS, LDHB, CBX5, POGZ, PLEKHB2,
SLC38A2, SMC2, CENPN, ADD2, ACTL6A, CDK1, SNX7, VAT1, PDE7B, XRN2, RDX, DDIAS, CWC22, RPN2, SPRED2, SYNJ2, AC016292.3, SORT1, EIF2S1, KIF23, SLITRK2, ARHGAP21, E2F8, RBBP8, FAM181B,
RP11-718B12.5, LGALS3BP, NECTIN3, AMER2, ARHGAP29, NEK6, GNPDA1, CLOCK, SBNO1, TRIM51, CYTH3, CCNB2, NSD2, CYB5B, NCAPD2, BMPR2, SERPINE2, PDPN, CTTNBP2, MPPED2, CDH11, CEP55, SCN1A, PKM, DCT
